HOXD13 (homeobox D13)
Homo sapiens, ChEA3 tissue library, brain

Content: genes co-expressed with the factor in samples of this tissue

Co-expressed genes (300):
HOXD11, AKR1C7P, AC073621.2, TMPRSS15, S100A6, SERPINA6, PADI3, C1orf94, GGT8P, MMP2, IRAK1, HGF, FXYD5, TRBV7-3, COL6A3, STEAP3, KRTAP16-1, IGFBP6, FOXL1, TRGV7, NIBAN2, CAVIN3, ITGB3, TCIRG1, NT5E,
RAC2, HOXD10, SSMEM1, IGFL1, PLP2, CRYBG1, HLA-DRB8, MYH1, KCNN4, EMP1, LGALS1, SH2B3, TAGLN2, BGN, FOSL1, CD68, PNLIPRP3, SRPX, DDX43P3, KRT79, LOXL1, HOXD12, AC004231.7, ADGRF4, RP11-153F5.3,
ANXA1, TMEM158, ACTG1P12, ITGA5, P4HB, KRT5, AC005077.14, VIM, TGFB1, EHBP1L1, S100A16, RP11-299H22.3, CA9, RP11-350J20.9, LRRC15, SDR42E1P3, CAPN2, CD109, SEC61A1, ASPH, ITGA3, FDCSP, RP11-299H22.4, AQP9, CD163L1,
CGB8, COL6A2, MT2A, GFPT2, ZP1, ACP5, CTB-60B18.15, APCDD1L, SIX2, ALDH1A3, GRP, IGKV1OR9-2, CAV1, SBSN, OR10Y1P, HOXC11, HLA-DRB5, PKM, CLEC11A, CSF3, ITPR3, CCL24, MVP, COL6A1, MYH2,
PCOLCE, IGKV1OR-2, PIEZO1, S100A10, TMCO4, MSN, SIGLEC18P, TBX2, KRTAP1-5, SQOR, CCRL2, LOXL2, HCG4P7, TNNI2, BLK, SPOCD1, IL36B, RP11-64D22.5, SDR42E1P4, EREG, P4HA2, ECE1, LINC03040, SQSTM1, CHPF2,
DDX39BP2, TIMP1, CTB-60B18.22, PLOD2, IL31RA, AC010091.1, HLA-A, MAGEA5P, LRRC59, RP11-443P15.2, S100A11, SMTN, MYH4, RP11-496I2.5, RFX8, EHF, AKR1B1, GPAT3, CALU, ADGRE5, SSC5D, COPZ2, CAPG, RHOC, MAGEA1,
OLFML2B, FOLR3, ARTN, PLOD1, COL15A1, GEM, SLC4A2, ARSI, EMP3, STC1, COL7A1, SCML2P1, TGFBI, AC004920.2, SEMA7A, FOXS1, MGP, IL13RA2, SCNN1B, TNNC2, S100A3, VEGFA, HEXB, B2M, MLPH,
SLC43A3, SH3BGRL3, AHR, RRAD, CD151, KRT82, CCR1, CALR, HLA-C, GAPDH, RIN1, PLAU, NAMPT, FAM120A, AHNAK2, CSPG4, RP11-573D15.1, GANAB, TGFBR2, HAS1, APOBEC3B, TLX1, TRIML1, ARHGDIA, CLIC4,
LSP1, AKR1C1, RP11-495P10.9, HHIPL2, DCBLD2, MAGEC1, SURF4, CTSD, NRP1, EIF4G1, CCN4, SMIM3, EHD2, AKR1C3, CTSA, KDELR2, MAGEC2, CLMP, WNT5A, PPIB, NIBAN1, S100A2, HLA-B, PXN, MYOF,
RP11-756P10.1, IL1B, AC093162.5, ACTN4, TPM4, DDR2, BDKRB2, SERPINB7, PERM1, HOXC10, ETS1, SLC6A6, FHAD1, MYOZ2, HOXD9, ADAMTSL1, PLAUR, TLN1, MMP14, BARX1, AC013461.1, HDLBP, RGS3, UCN2, ELF4,
SSX6P, AQP5, TDO2, KRT32, CPT1A, ANKRD52, PLEKHG4, TRBV8-2, CRACR2B, HMOX1, ESYT2, TMEM244, PTGER2, PDIA3, RARG, MSC, DAZ2, CSF1, CYBA, FGF21, TFDP1, RPN1, FLNC, G6PD, CTSL,
SNAI2, NT5DC2, FHOD1, C1QTNF1, TRAM2, TNFRSF12A, KRT34, RAB1B, YKT6, AC009238.8, PFN1, MAPKAPK3, TM4SF1, ECM1, CRTAP, UNC93A, MT1P1, TP53TG3B, S100A7, BDKRB1, FKBP10, SPSB1, ACSM4, HDGF, NACC1
